Organism: Danio rerio
Source: FishEnrichr library Phenotype GeneRIF Predicted zscore
Set type: genes predicted for the term from their co-expression with genes already linked to it

Genes (62):
mylipa, ephb4b, mvp, gspt1l, gfpt1, cd2ap, myh9a, tnpo2a, cldnb, wls, krt8, plxnb2a.1, bace2, lnx2b, ncapd2, slc25a25a, aurka, sass6, rock2a, cdh1, stat3, pitpnaa, cfl1l, nus1, jupa,
vclb, st14a, amotl2a, ajuba, plk1, bmb, ehd1b, creb3l2, mid1ip1l, cxadr, dnmt1, uhrf1, hmmr, buc, itgav, tjp3, flii, dock1, cldne, top2a, myo1cb, kif11, aqp3a, cav1, ctnna1,
grhl1, gas6, fgfr1a, jmjd6, akt2, slc31a1, cemip2, trpv4, cyp11a1.1, rrm2, pard6gb, tmprss4a

Gene set: pronephric distal early tubule
